Disease: congenital myopathy 2C
Species: Mus musculus
Database: Alliance of Genome Resources disease annotations
Description: A congenital myopathy that is characterized by severe congenital weakness usually resulting in death from respiratory failure in the first year or so of life and that has material basis in heterozygous mutation in the ACTA1 gene on chromosome 1q42. Heterozygous mutation in the ACTA1 gene can also cause autosomal dominant typical congenital myopathy-2A (CMYP2A). Biallelic mutation in the ACTA1 gene causes autosomal recessive severe infantile congenital myopathy-2B (CMYP2B).
Identifier: DOID:0081340
Synonyms: autosomal dominant severe infantile congenital myopathy 2C; CMYO2C; CMYP2C
Parent terms: is a autosomal dominant disease; is a congenital myopathy
Evidence codes: IEA electronic annotation

Associated genes (1):
- Acta1 (actin alpha 1, skeletal muscle): implicated via orthology, IEA based on ACTA1 (Hsa)
